Organism: Homo sapiens
Source: ChEA3 tissue library, colon
Content: genes co-expressed with the factor in samples of this tissue

Co-expressed genes (300):
HOXB9, HOXB3, HOXB5, HOXB8, HOXB7, PITX2, EPB41L1, GLB1L2, SLC16A1, DNAJC11, EIF2AK1, AC112229.1, KRT18, EPS8L2, ENTPD2, YBX2, SLC25A10, AP1S1, CENPV, HOXA10, HOXA7, ACYP1, NQO1, SH2D4A, TIMCC,
CSTF2, SYT8, ERBB2, HNF1B, SPHK2, POLR1D, PPP1R26, EFNB1, HNRNPAB, SLC9A3, MCCC2, EXOC3, MDH2, ACTL6A, ESRP2, SLC27A2, GLOD4, TNK1, SNRPA, PDAP1, JPT2, COPG2, FOXQ1, ZFYVE19, RPL27A,
RABL6, GRB7, SLITRK6, PEX10, PGAP2, TJP2, OR7E91P, POU2AF3, RCC1, SPATA24, PRAG1, STPG3, HMBS, MATCAP1, YWHAE, SOX9, TMEM184A, IMMT, AJM1, MAST2, HMGN1, E2F8, SPINT1, DLST, ALDH3A1,
PROM2, PTGES3, DAGLA, ZNF768, MACROD1, TMEM139, THAP10, HOXA9, SLC29A2, ATIC, QARS, PPFIA3, EIF3J, RTKN, EVPL, SFXN1, DLG3, AGRN, CACNB3, TSTD2, SSH3, CFAP144, ABCC3, MNX1, BMP4,
FBL, ASCL5, TNS4, HOXA3, UQCRH, PCNA, MRM1, CENPH, RP11-834C11.12, ARHGEF16, RNF43, DOK7, ZNF789, BRD8, KLF5, PAQR4, SIGMAR1, DDR1, PSME3IP1, PAFAH1B3, COX5A, SPMIP4, PRKCZ, MRPL45, PPIA,
ZBTB12, ANP32A, GRTP1, FOXA1, RP11-22B23.1, MRPS34, PRDX2, COX19, DTX4, MRPS2, RBBP8NL, CTC-281F24.5, SPINT2, C2CD5, NCKIPSD, CFL1, CH17-431G21.1, CCNO, NUDT15, IL20RA, UPF3B, CYFIP1, PHB1, GRHL2, ASB13,
HCN3, ZRANB2, VIPR1, OVOL2, CCNB2, GSE1, AIMP2, BANF1, POLD2, HNF1A, HMGN2, INF2, MTCH2, HOXA5, COQ9, PAGR1, DDX11, MYRF, MRPL15, NECTIN1, NGEF, PDCD5, TTLL12, HSBP1L1, BCS1L,
NSUN2, GGCT, HP1BP3, MICU2, HMGB3, PLXNB1, CSTB, BDH1, INPP5J, SERINC2, HMGB1, MARCKSL1, POLD1, ACTN4, ALG1L1P, TMEM278, ADH1C, AUH, KRT80, UNC119B, CDC45, MTHFD1, LRRC61, OLA1, AIFM1,
SMIM20, MZF1, CCHCR1, SOCS5P4, ENTREP2, SLC20A1, TTC12, UPF3A, PROM1, ABR, PSMG1, AC005077.14, ABO, CHCHD6, LIG1, TAS2R38, CCDC183, ERBB3, BTF3, TPRN, SSBP1, ROGDI, CD9, RP4-669P10.19, GOLGA2P7,
PTGES2, HOOK2, HDAC1, KLHDC7A, CC2D1A, PICK1, CYTH2, RNPEP, SPIN3, SHROOM1, CMBL, ZNF195, KHDC4, SMIM45, UBE2G2, TMC4, ENTPD5, GPT2, ANAPC7, HNRNPUL1, ADAP1, TAF15, AFG3L2, CLN6, BICDL2,
GPR39, COASY, REPIN1, STOML2, RPL36A, PARL, GRIN1, SLC26A1, ADCY6, SAMD12, ZNF703, CBX3, KRT8, SLC17A4, AKAP1, FASTKD4, DSCC1, LGR6, HOXC4, LUC7L2, SAMD10, SLC23A3, FAM234A, ATP9A, MIGA2,
IDH3G, TH, POLA2, SLC22A5, MRPL11, GET4, SLC1A5, MRPL16, HOXC5, SLC37A2, MRPL35, ZMYND8, PSRC1, CS, PIGO, RAB25, RAB20, DAMA-236L13.19, CRABP2, SPR, B4GALNT2, MYO19, OCRL, PRKAR1B, TARDBP

Transcription factor: HOXB6 (homeobox B6)
